THSD1 (Homo sapiens): relations recorded in MSigDB transcription factor motif sets

THSD1 has its expression controlled by HNF1A; LEF1; SP1.